Organism: Homo sapiens
Source: Harmonizome dataset DisGeNET Gene-Disease Associations
Set type: disease
Association: gene-disease associations curated from genetic association studies
Measurement: genetic association by data aggregation from genome-wide association and other genetic association studies

Genes (72):
- ACTA1 (actin alpha 1, skeletal muscle)
- ADSS1 (adenylosuccinate synthase 1)
- ALDH18A1 (aldehyde dehydrogenase 18 family member A1)
- ANO5 (anoctamin 5)
- ANTXR2 (ANTXR cell adhesion molecule 2)
- ATR (ATR checkpoint kinase)
- B3GAT3 (beta-1,3-glucuronyltransferase 3)
- BGN (biglycan)
- CAPN3 (calpain 3)
- CHST3 (carbohydrate sulfotransferase 3)
- COL12A1 (collagen type XII alpha 1 chain)
- COL6A1 (collagen type VI alpha 1 chain)
- COL6A2 (collagen type VI alpha 2 chain)
- COL6A3 (collagen type VI alpha 3 chain)
- CPT2 (carnitine palmitoyltransferase 2)
- CRLF1 (cytokine receptor like factor 1)
- DDR2 (discoidin domain receptor tyrosine kinase 2)
- ECEL1 (endothelin converting enzyme like 1)
- EMD (emerin)
- ERCC6 (ERCC excision repair 6, chromatin remodeling factor)
- ERLIN2 (ER lipid raft associated 2)
- ESCO2 (establishment of sister chromatid cohesion N-acetyltransferase 2)
- FBN2 (fibrillin 2)
- FHL1 (four and a half LIM domains 1)
- FKBP10 (FKBP prolyl isomerase 10)
- FLNA (filamin A)
- GJB2 (gap junction protein beta 2)
- HACD1 (3-hydroxyacyl-CoA dehydratase 1)
- IRF2BPL (interferon regulatory factor 2 binding protein like)
- ITGA7 (integrin subunit alpha 7)
- KY (kyphoscoliosis peptidase)
- LARGE1 (LARGE xylosyl- and glucuronyltransferase 1)
- LGI4 (leucine rich repeat LGI family member 4)
- LIFR (LIF receptor subunit alpha)
- LMNA (lamin A/C)
- MAP3K20 (mitogen-activated protein kinase kinase kinase 20)
- MYH3 (myosin heavy chain 3)
- MYL2 (myosin light chain 2)
- NALCN (sodium leak channel, non-selective)
- NIPBL (NIPBL cohesin loading factor)
- P4HTM (prolyl 4-hydroxylase, transmembrane)
- PIGY (phosphatidylinositol glycan anchor biosynthesis class Y)
- PIK3C2A (phosphatidylinositol-4-phosphate 3-kinase catalytic subunit type 2 alpha)
- PITX1 (paired like homeodomain 1)
- PLA2G6 (phospholipase A2 group VI)
- PLOD2 (procollagen-lysine,2-oxoglutarate 5-dioxygenase 2)
- PLOD3 (procollagen-lysine,2-oxoglutarate 5-dioxygenase 3)
- PSEN1 (presenilin 1)
- PSMB8 (proteasome 20S subunit beta 8)
- PTDSS1 (phosphatidylserine synthase 1)
- PYCR1 (pyrroline-5-carboxylate reductase 1)
- ROM1 (retinal outer segment membrane protein 1)
- RUBCN (rubicon autophagy regulator)
- SCARF2 (scavenger receptor class F member 2)
- SELENON (selenoprotein N)
- SIK3 (SIK family kinase 3)
- SLC26A2 (solute carrier family 26 member 2)
- SLC29A3 (solute carrier family 29 member 3)
- SLC39A8 (solute carrier family 39 member 8)
- SLC6A9 (solute carrier family 6 member 9)
- SNRPB (small nuclear ribonucleoprotein polypeptides B and B1)
- SPRTN (SprT-like N-terminal domain)
- SRD5A3 (steroid 5 alpha-reductase 3)
- SYNE1 (spectrin repeat containing nuclear envelope protein 1)
- SYNE2 (spectrin repeat containing nuclear envelope protein 2)
- TBX15 (T-box transcription factor 15)
- TFAP2A (transcription factor AP-2 alpha)
- TMEM43 (transmembrane protein 43)
- TPM2 (tropomyosin 2)
- TPM3 (tropomyosin 3)
- TRPV4 (transient receptor potential cation channel subfamily V member 4)
- WNT7A (Wnt family member 7A)

Set: Flexion Contracture - Elbow
Link: https://www.disgenet.org/browser/0/1/0/C0409338
